# CAMTA2 (calmodulin binding transcription activator 2)

Organism: Homo sapiens
Source: ChEA3 tissue library, brain
Content: genes co-expressed with the factor in samples of this tissue

Co-expressed genes (300):
FAIM2, IQSEC3, CBX7, KLC2, SLC17A7, PHYHIP, STX1B, PACSIN1, SLC8A2, CNTNAP1, SYNGR1, SLC6A17, DMTN, EEF1A2, SLC12A5, SCAMP5, RP5-1187M17.10, KCNJ9, KCNAB2, NCDN, HCN2, KNDC1, RPH3A, SIRPA, FBXL16,
TUBB4A, LYNX1, IQSEC2, CPLX2, ATP1A3, SYN1, KCNC3, MAPK8IP3, ADAM11, MINK1, DLG4, DNM1, CLSTN1, ABTB1, STXBP1, UNC5A, RAB3A, WBP2, JPH4, ATP1A1, TLE5, TMEM151B, FBXO41, CLIP3, PIP5K1C,
SCN1B, TOM1L2, CAMK2B, PRKCG, RUNDC3A, PRRT1, SLC22A17, CDH22, SLC6A7, SEPTIN5, JPH3, TPPP, CAMKK2, FKBP8, ATP6V1G2, BRSK1, CLSTN3, GOLGA7B, KIFC2, TMEM59L, GABRD, SPRYD3, PRKAR1B, NPTX1, SPOCK2,
RASGRF1, MEF2D, MAPK8IP2, GRK2, SNCB, HR, MAPRE3, DGKZ, GPR162, ASPNAT, NDRG4, LGI3, PRRT2, ENO2, DIRAS1, CEP170B, GNAO1, SNPH, CPLX1, PPP2R2C, PPP2R5B, KIAA0513, IQSEC1, OGDHL, MGLL,
MAP3K10, ARHGEF25, GABBR1, AC255361.1, APBB1, IGSF8, AJM1, SLC25A23, DNAJB2, NEURL1, SCN2B, RAP1GAP, PTK2B, PSD, CEND1, GRIN1, TOLLIP, SH3GL2, GALNT9, PPP1R9B, SLC6A1, ITPK1, PPFIA4, FAM131B, SV2A,
KIF5A, CAMKK1, GAS7, SYP, THRA, NR1D1, NRGN, KIF1A, MAPK8IP1, ZBTB4, TNK2, NRXN2, PANX2, PDZD4, SYT7, MCF2L, NPTXR, GRAMD1B, ALDOC, SRCIN1, AGAP3, ABHD8, MT-ND2, PITPNM3, PRKCZ,
PNMA8B, GDI1, GRIN2C, CKMT1B, HID1, RAP1GAP2, TEF, RGS11, NGEF, NFIX, NDRG2, NCS1, HAPLN4, ADORA1, SNAP91, SHANK1, CA11, BEGAIN, YPEL3, ARHGAP23, RNF112, COBL, TUBA4A, NAPA, GIT1,
CALM3, PI4KA, PRNP, ABCA2, SULT4A1, AGAP2, FBXO44, KCNC1, KCNK1, TMCC2, PLEKHM2, CTSF, ATP2B2, DLGAP3, KCNH3, SYNPO, ARF3, SEMA3G, APLP1, VWA5B2, BCL2L2, EPB41L1, CADM3, GABARAPL1, RBFOX3,
GRINA, LMTK1, CRTC1, THY1, RASD2, VIPR1, PPFIA3, LMTK3, MICAL2, HTR5A, ZER1, FAM163B, PPP1R16B, PKD1, CACNA1I, MADD, ARHGEF4, SPTBN2, CHRD, PDIA2, PLCH2, SYN2, RAPGEFL1, ST6GALNAC6, JADE2,
RAB11FIP5, ADGRL1, SCRT1, MT-ND4L, MT-ND1, BSN, B3GAT1, TMEM63C, RIMS3, VAMP2, ZFYVE28, DDN, EPHB6, ATP6V0A1, CRY2, ATN1, RUSC2, SH3GLB2, SPOCK1, MTSS2, ARHGDIG, HPCA, CAMK2G, ATP2B3, YWHAH,
SNAP25, TNFSF12, CABP1, DAB2IP, HRH3, NIPAL3, YPEL4, TPCN1, ADGRB2, ABCC8, GSK3A, STX1A, ANKRD34A, PDE4A, CDK5R2, TLE2, NISCH, TMEM130, B4GAT1, ANKH, NXPH3, RHBDL1, SLC60A1, PDXP, RTN1,
ASPHD1, DNAJC5, NBL1, GNG7, CRHR1, KLHDC3, PPP3R1, CHGB, CASKIN1, CDK18, STMN3, PIANP, DCTN1, KLF9, TTBK1, ABR, TNXB, KCNJ4, ADAP1, ATP6V0E2, CD99L2, RAB6B, HPCAL4, CAMK2A, KCTD2
